# mmu-miR-7b

Organism: Mus musculus
Source: miRecords validated targets

Validated targets (1):
- Fos (Fos proto-oncogene, AP-1 transcription factor subunit): PMID 17028171
